Organism: Homo sapiens
Source: miEAA, GO Annotations indirect mature

microRNAs (9):
- hsa-miR-16-5p
- hsa-miR-26b-5p
- hsa-miR-409-5p
- hsa-miR-4766-5p
- hsa-miR-4777-3p
- hsa-miR-500a-3p
- hsa-miR-501-3p
- hsa-miR-628-5p
- hsa-miR-6748-3p

microRNA set: ferredoxin-NADP+ reductase activity (GO:0004324)
